Organism: Homo sapiens
Source: Probes & Drugs

Targets (8):
- DRD3 (dopamine receptor D3): biochemical pActivity 9.22
- ADRA1A (adrenoceptor alpha 1A): biochemical pActivity 5.29
- DRD2 (dopamine receptor D2): biochemical pActivity 6.08
- HTR1A (5-hydroxytryptamine receptor 1A): biochemical pActivity 6.24
- DRD4 (dopamine receptor D4): biochemical pActivity 6.14
- ADRA1B (adrenoceptor alpha 1B): biochemical pActivity 5.29
- ADRA1D (adrenoceptor alpha 1D): biochemical pActivity 5.29
- SIGMAR1 (sigma receptor chaperone 1): biochemical pActivity 6.47

Compound: PD092054
